# Bach2 (BTB and CNC homology, basic leucine zipper transcription factor 2) (part 4 of 5)

Organism: Mus musculus
Source: UniBind robust binding sites
Method: ChIP-seq peaks with a well-placed motif match, within 1000 bases of a transcription start site; from most of the collection's experiments

Genes with a site, most supported first, continued:
Cyba, Rnf166, Ctu2, Cbfa2t3, ENSMUSG00000065915, Cpne7, Chmp1a, Spata33, Cdk10, Spata2l, ENSMUSG00000097637, Vps9d1, Zfp276, Fanca, Spire2, Tubb3, Afg3l1, Rhou, Rab4a, Ccsap, Abcb10, Taf5l, Pgbd5, Cog2, 2310022B05Rik,
Fam89a, Trim67, Fsaf1, Gnpat, Sprtn, Exoc8, Egln1, Tsnax, Sipa1l2, Map10, Ntpcr, Map3k21, Kcnk1, Slc35f3, Coa6, Irf2bp2, Gm31718, Rbm34, Gm10717, Cwf19l2, Gucy1a2, Dcun1d5, Dync2h1, Tmem123, Yap1,
Gm45494, Cfap300, Cep126, Endod1, Cwc15, Kdm4d, Fut4, 1700012B09Rik, Gpr83, Med17, Zfp560, ENSMUSG00000110910, Zfp426, Zfp266, Fbxl12os, Gm48069, Fbxl12, Shfl, Eif3g, Mir1900, Gm47079, Raver1, ENSMUSG00000086016, ENSMUSG00000111497, Cdc37,
Kri1, Ilf3, Dnm2, Carm1, Yipf2, Timm29, Smarca4, Spc24, Kank2, Dock6, Rab3d, Zfp653, Gm16845, Gm49318, Acp5, Pigyl, 1810064F22Rik, Zfp810, Anln, Rp9, Eepd1, Vps26b, Ncapd3, Jam3, Snx19,
ENSMUSG00000111109, Adamts8, Zbtb44, ENSMUSG00000111673, St14, Aplp2, Prdm10, 4930517E14Rik, Gm27201, Ets1, St3gal4, 4930581F22Rik, Tirap, Srpra, Foxred1, Ddx25, Hyls1, Pate2, Chek1, Stt3a, Gm26787, Ei24, Msantd2, Or8g25-ps1, Zfp202,
Gramd1b, Sorl1, Sc5d, Grik4, Arhgef12, Pou2f3, Mcam, ENSMUSG00000097617, Nlrx1, Abcg4, Hinfp, C2cd2l, Dpagt1, Rps25, Trappc4, Cenatac, Bcl9l, Gm47230, Phldb1, Tmem25, Gm48702, Kmt2a, ENSMUSG00000110773, Gm48719, Scn4b,
Cep164, Pcsk7, Rnf214, Sidt2, A830035O19Rik, Zpr1, Gm5617, Rbm7, Usp28, Pts, Gm47077, Pih1d2, Nkapd1, Dlat, Ppp2r1b, Sik2, Arhgap20, Fdx1, Rdx, Ddx10, Poglut3, Npat, Atm, Rab39a, Slc35f2,
Gldn, Idh3a, Skic8, Crabp1, Ireb2, Psma4, AY074887, Ube2q2, Nrg4, Tmem266, Etfa, Scaper, Gm7435, Rcn2, Tspan3, Lingo1, Ptpn9, Sin3a, Commd4, Scamp5, Rpp25, Csk, Edc3, Arid3b, Cyp11a1,
Loxl1, Cd276, ENSMUSG00000103486, Nptn, Hcn4, Gm47271, Neo1, Arih1, Celf6, Myo9a, Senp8, Lrrc49, Gm5122, Tle3, ENSMUSG00000074256, Rplp1, Glce, Mir5133, ENSMUSG00000111232, Coro2b, Fem1b, Cln6, ENSMUSG00000094201, Map2k5, Smad3,
Smad6, ENSMUSG00000093759, Gm48855, Map2k1, Tipin, Dis3l, Rab11a, Dennd4a, Ints14, Parp16, Pdcd7, Kbtbd13, Pif1, Rbpms2, Ppib, Herc1, Gm23428, Usp3, Aph1b, Rps27l, Lactb, M5C1000I18Rik, C2cd4b, C2cd4a, Rora,
Ice2, Anxa2, Gtf2a2, Rnf111, Sltm, Mindy2, Adam10, Aldh1a2, Cgnl1, Zfp280d, Gm27253, Prtg, Pygo1, Ccpg1, Pierce2, Rsl24d1, Onecut1, Arpp19, Myo5a, Gnb5, ENSMUSG00000111348, Mapk6, 4933433G15Rik, Tmod3, Lrrc1,
ENSMUSG00000099094, Elovl5, ENSMUSG00000065037, C920006O11Rik, Mto1, Gm17324, Eef1a1, Slc17a5, Cd109, Cdc50a, 4930429F24Rik, Filip1, Gm20648, Myo6, Irak1bp1, Phip, Hmgn3, Gm29054, Sh3bgrl2, Elovl4, Ttk, Tent5a, Dop1a, Rwdd2a, Pgm3,
Snap91, Ripply2, Cyb5r4, Nt5e, Snhg5, 9430037G07Rik, Gm10634, Mthfsl, 9330159M07Rik, Gm26611, Mthfs, Tmed3, Morf4l1, Plod2, B430319G15Rik, Gm29395, Chst2, Paqr9, Pcolce2, Gm16127, Atr, 1700065D16Rik, Gk5, ENSMUSG00000102097, Pxylp1,
Spsb4, Clstn2, Nmnat3, Faim, Pik3cb, Armc8, Dbr1, Gm28586, Nck1, Msl2, Ppp2r3a, Cep63, Anapc13, Amotl2, Rab6b, Srprb, Topbp1, Nphp3, Gm33054, Uba5, Acad11, Dnajc13, Gm37563, Mrpl3, Nudt16,
Atp2c1, Twf2, Alas1, Gm33564, Dusp7, Rpl29, Gpr62, Tex264, Dcaf1, Manf, ENSMUSG00000090207, Dock3, ENSMUSG00000092963, Cish, Gm17040, Tmem115, Tusc2, Naa80, Ifrd2, Gm16343, Gnai2, Sema3f, Rbm5, Inka1, Ip6k1,
4930535L15Rik, Gmppb, Dag1, Klhdc8b, Ccdc71, Qrich1, Ndufaf3, ENSMUSG00000103103, Gm49209, P4htm, Prkar2a, Nckipsd, Celsr3, ENSMUSG00000025646, Plxnb1, Map4, Dhx30, Smarcc1, Cspg5, Mir6236, Kif9, Klhl18, Setd2, Pth1r, Trank1,
Arpp21, Pdcd6ip, Fbxl2, 4930520O04Rik, Crtap, Ccr4, Trim71, Cnot10, Cmtm8, Azi2, Eomes, Golga4, Itga9, Ctdspl, Gm2415, Acaa1a, Xylb, Scn5a, Wdr48, Gm2449, Gm47043, Xirp1, Gm24044, ENSMUSG00000110730, Trak1,
Vipr1, Lyzl4, Ss18l2, Higd1a, ENSMUSG00000111079, Snrk, Abhd5, Tcaim, Zfp105, Exosc7, Zdhhc3, Cdcp1, Tmem158, Sacm1l, Lztfl1, Cxcr6, Fyco1, Gm2774, Ppp2r3d, Ppp1r3f, Praf2, Tfe3, Pqbp1, Timm17b, B630019K06Rik,
Lancl3, Bcor, 1810030O07Rik, Med14, Gm14634, AA414768, Kdm6a, Jade3, Uba1, Mir5617, Elk1, Lonrf3, Pgrmc1, Akap17b, Steep1, Nkap, Ndufa1, Rnf113a1, Cul4b, Mcts1, Gm37564, Apln, Zdhhc9, Utp14a, Slc25a14,
Stk26, Rap2c, ENSMUSG00000087365, Htatsf1, Fgf13, Atp11c, Fmr1, ENSMUSG00000098736, Mtmr1, Cd99l2, F8a, Zfp275, Pdzd4, Naa10, Irak1, Mir718, Mir5132, Gdi1, Fam50a, Plxna3, Gab3, Tbl1x, Tab3, Gk, Pola1,
Pdk3, Fam90a1b, Apoo, Efnb1, Gm14842, Med12, Zmym3, Ercc6l, Cited1, Phka1, Jpx, ENSMUSG00000099189, Ftx, Zdhhc15, Atrx, Taf9b, Diaph2, Cstf2, Armcx4, B230119M05Rik, Gprasp1, Armcx5, Bhlhb9, Fam199x, Rnf128,
Acsl4, Rtl9, Fgd1, Mbtps2, Map7d2, Sh3kbp1, Map3k15, Reps2, Zrsr2, Siah1b, Pir, Rab9, Msl3, Tcea1, Npbwr1, Gm38372, Msc, ENSMUSG00000054493, Kcnb2, Gm28095, Jph1, Kcnq5, Rims1, ENSMUSG00000102766, B3gat2,
Fam135a, Gm37580, Prim2, 1700001G17Rik, Rab23, Gm26788, Imp4, Vma22, Plekhb2, Mir6897, Lman2l, Sema4c, ENSMUSG00000087589, Gm33533, ENSMUSG00000102650, Aff3, Slc9a2, Lrtm3, Tex30, Dnah7c, Gm28151, Slc39a10, Tmeff2, ENSMUSG00000092906, Nabp1,
Gm37535, Gm17767, Nab1, Nemp2, Ormdl1, Pms1, Gm28778, Osgepl1, Gm18800, Ndufb3, Hycc2, Casp8, Gm37760, Gm37977, ENSMUSG00000083355, ENSMUSG00000102549, Ctla4, Icos, Nrp2, ENSMUSG00000102140, Map2, Gm38162, Kansl1l, Mreg, ENSMUSG00000094655,
Igfbp5, Cnot9, Usp37, Prkag3, Wnt10a, Ihh, Ankzf1, Atg9a, Ptprn, Des, Speg, Gm15179, Chpf, Tmem198, Stk11ip, Slc4a3, Rnf228, Mrpl44, Gm37262, Gm38062, ENSMUSG00000102721, Rhbdd1, Mff, ENSMUSG00000097564, Gm37738,
Trip12, Fbxo36, Slc16a14, Gm16028, Armc9, ENSMUSG00000087538, Nppc, Gm37447, Gm28375, Efhd1, Efhd1os, Gm25395, Dgkd, Ugt1a7c, 1700067G17Rik, Gbx2, Erfe, Hes6, ENSMUSG00000101995, Gpr35, Kif1a, Farp2, Ing5, Fam174a, St8sia4,
Rnf152, Gm17634, Tnfrsf11a, Gm7160, ENSMUSG00000100247, Kdsr, Serpinb12, Nifk, Clasp1, Inhbb, Ralb, Tmem177, C1ql2, En1, Ccdc93, Slc35f5, Rab3gap1, Gm29599, Pfkfb2, Gm29427, AA986860, Gm28857, Il10, Gm25549, Gm37954,
ENSMUSG00000099959, Slc41a1, Gm37676, Gm37120, Cdk18, Gm29629, Lemd1, Blacat1, Gm15849, Sox13, Gm23939, Gm37368, Chit1, Ube2t, Ptprv, Elf3, Rnpep, Timm17a, Shisa4, Pkp1, Gm26781, Ddx59, 9230116N13Rik, ENSMUSG00000099337, Zfp281,
Platr23, Gm24086, ENSMUSG00000097448, Nr5a2, ENSMUSG00000104145, Gm37632, Ptprc, Nek7, ENSMUSG00000103152, Lhx9, Gm37423, Gm34816, Zbtb41, B3galt2, Rgs1, Rgs18, Pla2g4a, Ptgs2, Ptgs2os, Ptgs2os2, Hmcn1, ENSMUSG00000102095, Rnf2, Niban1, Lamc1,
Npl, C230024C17Rik, Gm28512, Glul, Teddm2, Mir8114, Nphs2, Tor3a, Fam20b, Brinp2, Gm50452, Snord78, Gm23212, Cenpl, Dars2, Klhl20, Tnfsf4, Dnm3, ENSMUSG00000066752, Mettl13, Gm24940, Ccdc181, Nme7, Blzf1, Xcl1,
ENSMUSG00000102363, Gm37856, Gm37469, Gm7626, Mael, Ildr2, Sh2d1b2, Sh2d1b1, Atf6, ENSMUSG00000053925, Fcgr2b, Usp21, Gm25151, ENSMUSG00000103983, Cd244a, Slamf7, Gm37010, ENSMUSG00000073492, Slamf6, Igsf9, Tagln2, Dusp23, Cadm3, Ifi206, Ifi213,
Mndal, Ifi211, Ifi203, Or6k6, Or6k2, Spta1, Fmn2, Grem2, ENSMUSG00000103367, Gm37858, 4930527J03Rik, Hnrnpu, Smyd3, ENSMUSG00000096474, Itpkb, ENSMUSG00000055676, Mir6904, Gm38293, H3f3a, H3f3aos, Pycr2, Enah, Degs1, Aida, Brox,
Rpl21-ps1, Mark1, Gm37134, Rrp15, ENSMUSG00000097784, Spata17, Gpatch2, Esrrg, Kcnk2, ENSMUSG00000104507, Cenpf, Ptpn14, Gm37095, Gm37074, Gm37432, Kcnh1, A730013G03Rik, Syt14, Irf6, Hsd11b1, Plxna2, Plekhg1, Zbtb2, Syne1, Ipcef1,
Ust, Sash1, Stxbp5, Plagl1, ENSMUSG00000098635, Aig1, Gm37299, Gm47710, Gm20125, Reps1, Ccdc28a, Gm4922, Gm48563, Map7, Pde7b, Myb, Gm33728, ENSMUSG00000097053, ENSMUSG00000097705, Gm10825, ENSMUSG00000097012, ENSMUSG00000097473, Rps12, Gm23130, Slc18b1,
Stx7, Arhgap18, Gm48335, Rnf217, Nkain2, Trappc3l, Gm47485, Hs3st5, ENSMUSG00000046463, Marcks, Tube1, Fam229b, Fyn, Rev3l, Slc60a2b, ENSMUSG00000097890, Slc60a2a, Gm31992, Gm47867, Gpr6, Mical1, ENSMUSG00000111131, Foxo3, Sec63, Scml4,
ENSMUSG00000111171, 9030612E09Rik, Sobp, Pdss2, Mtres1, ENSMUSG00000075162, Gm35028, Gm47389, Popdc3, Gm15934, Hace1, ENSMUSG00000098409, Sim1, Gm49339, Lilrb4b, ENSMUSG00000112766, Dcbld1, Gopc, Gm47580, Nepn, Asf1a, Gja1, LOC100504180, Duxf3, Ccdc138,
Ddit4, Vsir, Cdh23, Pcbd1, Adamts14, Gm48074, Gm47594, Fam241b, Hk1, Hk1os, Srgn, Gm26479, Atoh7, Herc4, ENSMUSG00000045391, Gm7530, 1110002J07Rik, Gm26576, ENSMUSG00000112619, Arid5b, ENSMUSG00000052426, Bicc1, Tfam, Gnaz, Rab36,
Gm46234, Adora2a, Ggt1, Cabin1, Chchd10, Zfp280b, Prmt2, Dip2a, Spatc1l, 4930483K19Rik, Slc19a1, Itgb2, Trpm2, Aire, ENSMUSG00000112433, Agpat3, ENSMUSG00000112641, ENSMUSG00000099247, Tektl1, Mier2, Tpgs1, Fgf22, Gm17134, Plppr3, Kiss1r,
R3hdm4, Tmem259, Abca7, Polr2e, Pcsk4, Reep6, ENSMUSG00000084658, Mex3d, Tcf3, ENSMUSG00000089228, Rexo1, Gm49322, Dot1l, Lingo3, ENSMUSG00000085779, Matk, Tjp3, Tektip1, Mir1191b, Celf5, Gna15, Gm47697, Sirt6, Uqcc6, ENSMUSG00000090200,
Nopchap1, Washc4, Appl2, 1500009L16Rik, Nuak1, Gm47962, Polr3b, ENSMUSG00000097309, Mterf2, Prdm4, Ascl4, Ascl1, Utp20, Actr6, Ikbip, Apaf1, Gm32468, Elk3, Mir7688, Ntn4, Cep83, Cep83os, ENSMUSG00000089146, Gm29684, Gm48882,
Cradd, Mrpl42, Ube2n, Nudt4, Gm48505, ENSMUSG00000111923, ENSMUSG00000090665, Gm36997, Tmtc2, Gm15663, Ppp1r12a, Pawr, Gm5176, Trhde, ENSMUSG00000084865, Taf7l2, Ptprr, Ptprb, Nup107, ENSMUSG00000112711, Ifng, Gm49751, Gm4065, Gm33677, Grip1,
Grip1os3, Hmga2, ENSMUSG00000112716, Msrb3, ENSMUSG00000086522, Gns, Kics2, Srgap1, Mon2, Gm47862, Marchf9, Slc26a10, Dtx3, F420014N23Rik, Kif5a, Mbd6, ENSMUSG00000092593, Gli1, Inhbe, Nxph4, Lrp1, Zbtb39, Atp5f1b, Snord59a, ENSMUSG00000111947,
Stat2, Cs, Gm26347, Esyt1, Gm29585, Pa2g4, Erbb3, Ikzf4, Gm26876, Cdk2, Dgka, Mmp19, Tmem198b, Bloc1s1, Limk2, ENSMUSG00000088519, ENSMUSG00000084310, Morc2a, Tug1, Mtmr3, Cabp7, Gas2l1, Emid1, Kremen1, Znrf3,
Gck, Camk2b, Nudcd3, A730071L15Rik, Ddx56, Tmed4, Zmiz2, Gm22123, ENSMUSG00000084231, Gm11978, Adcy1, Igfbp3, Hus1, ENSMUSG00000101841, Vwc2, Zpbp, Gm11998, Cobl, Vstm2a, Sec61g, Fbxo48, Eldr, Pno1, Dnaaf10, C1d,
Gm12026, Spred2, Vps54, Gm12042, ENSMUSG00000093168, Gm12053, ENSMUSG00000085803, Gm12055, Fam161a, Gm22753, Pus10, Pex13, Papolg, ENSMUSG00000084769, ENSMUSG00000085167, Bcl11a, Gm12066, Mir216b, Mir216c, Pnpt1, Prorsd1, ENSMUSG00000085165, Fem1al, Eml6, Gm12107,
Snrnp25, Nprl3, Sh3pxd2b, Tlx3, Gm12116, Spdl1, Slit3, Pank3, Fbll1, Ccng1, Gm12148, Pttg1, Ccnjl, Adra1b, Rnf145, Sox30, Sft2d1rt, Itk, Rack1, Gm25296, Snord96a, Snord95, Cdk2ap1rt, Gm16170, Irgm1,
Gm12185, Tgtp1, Btnl9, Zfp62, Scgb3a1, Gfpt2, Mapk9, Rasgef1c, Mrnip, Mgat4b, Ppp2ca, 9530068E07Rik, Gm12208, Sowaha, ENSMUSG00000054450, Septin8, Gm17334, Carinh, Slc22a4, Rapgef6, ENSMUSG00000083657, Larp1, Faxdc2, Gm12246, Irgm2,
Igtp, Trim58, H2bc27, Wnt3a, Wnt9a, Zfp867, Zkscan17, 4933439C10Rik, Nlrp3, ENSMUSG00000108457, Rasd1, Pemt, Mir6921, ENSMUSG00000098349, Tom1l2, Drc3, Top3a, Smcr8, Dhrs7b, Kcnj12, Tnfrsf13b, Slc47a1, Gm45605, Grap, ENSMUSG00000081340,
Trim16, Pmp22, Hs3st3b1, Cox10, ENSMUSG00000087497, Arhgap44, Zkscan6, Tmem220, Adprm, Sco1, ENSMUSG00000087058, Gm12305, Pik3r5, Pik3r6, Rpl26, Slc25a35, Ctc1, Kcnab3, Chd3, Kdm6bos, Efnb3, Mpdu1, Mir1934, Cd68, Eif4a1,
Chrnb1, Kctd11, Mir6924, 2810408A11Rik, Cldn7, Ctdnep1, Elp5, ENSMUSG00000105100, Slc16a11, Gltpd2, Pfn1, Spag7, Scimp, Wscd1, Fbxo39, Spns3, Ankfy1, P2rx5, ENSMUSG00000093164, Dph1, Mir22hg, Rilp, ENSMUSG00000085088, Doc2b, ENSMUSG00000087059,
Liat1, Vps53, Glod4, Mrm3, Cpd, Ankrd13b, Nufip2, Phf12, Rab34, Unc119, Slc46a1, Sarm1, Nlk, ENSMUSG00000085941, ENSMUSG00000055072, Evi2b, Rab11fip4, ENSMUSG00000084969, Atad5, Tefm, Rhot1, Zfp207, C030013C21Rik, Ccl12, Tmem132e,
Cct6b, Zfp830, Rad51d, Unc45bos, ENSMUSG00000098995, Slfn2, AA465934, Ap2b1, Ccl4, ENSMUSG00000084666, Lhx1, Lhx1os, Dhrs11, 4930502E09Rik, Appbp2, Appbp2os, ENSMUSG00000069785, Gm11443, Ints2, Med13, Tubd1, Rps6kb1, Ypel2, Smg8, Ppm1e,
ENSMUSG00000095969, ENSMUSG00000099291, ENSMUSG00000104856, ENSMUSG00000098925, ENSMUSG00000105115, Septin4, Gm15892, Gm11496, Trim25, Dgkeos, Gm22534, Ankrd40cl, Abcc3, Mycbpap, Chad, Gm11541, Dlx4os, Spop, Nxph3, Zfp652os, Abi3, Gngt2, ENSMUSG00000085578, 4833417C18Rik, Gm37179,
Ube2z, Hoxb6, Hoxb4, Skap1, ENSMUSG00000075586, Gm11537, Copz2, Mir152, Cdk5rap3, D030028A08Rik, Mrpl10, Lrrc46, Npepps, Pcgf2, Cwc25, Lasp1, Plxdc1, Cacnb1, Gm11629, Fbxl20, Gm11604, Cdk12, ENSMUSG00000098827, Ppp1r1b, Gsdma2,
Gm22059, Thra, Rapgefl1, Gjd3, Smarce1, Krtap1-3, ENSMUSG00000086688, Krt36, Jup, Rab5c, Kcnh4, Stat3, Naglu, Cntnap1, Ccr10, Cntd1, Becn1, Rundc1, Gm27029, Ptges3l, Rdm1, ENSMUSG00000065767, ENSMUSG00000064702, Dhx8, 4930417O22Rik,
Mpp3, Nags, ENSMUSG00000087339, Tmub2, Rundc3a, Grn, Gjc1, C1ql1, Nmt1, Plcd3, Acbd4, Map3k14, ENSMUSG00000078635, ENSMUSG00000085733, Rprml, Wnt9b, Cdc27, Myl4, Efcab3, Mrc2, LOC115487808, Tanc2, Strada, Tcam1, Prr29,
Tex2, Smurf2, ENSMUSG00000099125, ENSMUSG00000086078, Gna13, Gm11696, Wipi1, ENSMUSG00000086733, Gm11684, Kcnj16, Slc39a11, Cog1, Sdk2, Kif19a, Btf3-ps13, Cd300lf, Fdxr, Kctd2, Atp5pd, Trim80, Jpt1, Tmem94, Recql5, Sap30bp, Wbp2,
Evpl, Srp68, Foxj1, Rnf157, Gm11742, Rhbdf2, Cygb, Prcd, Snhg16, Mxra7, Jmjd6, Mettl23, Mgat5b, Sec14l1, Septin9, ENSMUSG00000054418, Tmc6, Tmem235, Gm11738, Dnah17, Rbfox3, Cbx8, Slc38a10, ENSMUSG00000085636, Gm11770,
Bahcc1, ENSMUSG00000085501, ENSMUSG00000093264, Oxld1, Ccdc137, Gcgr, ENSMUSG00000084983, Npb, Myadml2, Myadml2os, Notum, Rab40b, Mir7236, ENSMUSG00000077830, Dnmt3aos, Cenpo, Ptrhd1, Sf3b6, Fkbp1b, Ubxn2a, 5033421B08Rik, Sdc1, ENSMUSG00000096940, Matn3, Rdh14,
Cyria, Gm48187, Gm40271, ENSMUSG00000097580, Cimip5, ENSMUSG00000113093, Gm49326, Gm9229, Gm49697, Gm48693, ENSMUSG00000114129, Gm49700, Grhl1, Gm48896, Id2, ENSMUSG00000113669, Sox11, Rnaseh1, Pxdn, Sntg2, Tmem18, Alkal2, Gm6993, Gm29541, ENSMUSG00000112569,
Twist1, Hdac9, Lsmem1, Gm17056, Immp2l, Gm47375, ENSMUSG00000112795, Gm48182, Nova1, Gm43517, Prkd1, ENSMUSG00000064489, ENSMUSG00000112412, Gm47552, Gm10465, ENSMUSG00000096349, Snx6, Mettl28, Srp54a, Prorp, Ppp2r3c, Nkx2-1, Slc25a21, Ttc6, Sstr1,
Sec23a, Gemin2, Gm24233, Gm49384, Pole2, Gm47545, ENSMUSG00000099250, ENSMUSG00000105145, ENSMUSG00000105398, Gm3086, Tmx1, ENSMUSG00000112950, Dact1, Jkamp, Gm26709, Cdc50b, Gm8075, ENSMUSG00000087700, ENSMUSG00000066457, Syt16, Gm39473, Kcnh5, Gm47690, ENSMUSG00000112096, Sptb,
Max, ENSMUSG00000112150, Gm5654, ENSMUSG00000044062, Plekhd1, Ccdc177, S2bpcox16, Synj2bp, Gm17191, ENSMUSG00000091947, Rgs6, Acot1, Acot4, ENSMUSG00000113475, Gm40474, Acot5, Ptgr2, Fcf1, Arel1, Acyp1, Jdp2, Gm47863, Gpatch2l, 4732487G21Rik, ENSMUSG00000091942,
Ngb, Tmed8, Samd15, Gm18631, ENSMUSG00000086689, Flrt2, Spata7, Zc3h14, Ttc8, Gm47116, Gm10432, Gm48586, Gm48585, Gm25801, Gm36756, ENSMUSG00000114113, Slc24a4, Gm16339, Lyset, Moap1, Unc79, Prima1, Asb2, Dicer1, Clmn,
Mir3069, ENSMUSG00000093331, Evl, Gm16596, ENSMUSG00000112971, Mir345, Dlk1, Dio3, Mir1247, Dio3os, ENSMUSG00000113512, Gm19605, ENSMUSG00000097081, Gm266, ENSMUSG00000113926, Mir203, Adss1, Jag2, Crip2, Tedc1, ENSMUSG00000104218, Ighd, Ighv9-1, Ighv9-3, Ighv9-4,
Ighv1-5, ENSMUSG00000098357, ENSMUSG00000076688, ENSMUSG00000094694, Ighv1-12, ENSMUSG00000104422, ENSMUSG00000103254, Ighv1-42, Ighv1-49, ENSMUSG00000094198, Ighv1-53, Ighv8-6, ENSMUSG00000094787, Ighv1-55, Ighv1-56, Gm7019, ENSMUSG00000104452, ENSMUSG00000095197, ENSMUSG00000094087, ENSMUSG00000102765, Ighv1-62-2, Ighv1-62-3, Ighv8-9, Ighv1-63, ENSMUSG00000095170,
Rpl7a-ps2, ENSMUSG00000095519, Ighv1-67, ENSMUSG00000096074, ENSMUSG00000106599, Ighv1-74, ENSMUSG00000096020, Ighv8-15, Ighv1-76, Ighv1-77, Ighv1-78, ENSMUSG00000105123, ENSMUSG00000094689, Ighv1-82, ENSMUSG00000105757, Ighv1-84, ENSMUSG00000106239, ENSMUSG00000096150, ENSMUSG00000105605, Zfp386, Dync2i1, Esyt2, Ptprn2, Cdca7l, ENSMUSG00000096107,
Calm4, Calm5, Wdr37, Gm48374, Idi2l, Gm25274, Gm48870, Gm48888, Chrm3, Mtr, Heatr1, ENSMUSG00000065158, Gm47884, Gm18856, Tbce, Ggps1, Arid4b, AW209491, Gli3, ENSMUSG00000114057, Trgv7, ENSMUSG00000105715, Trgj4, Gm18131, Zscan26,
Nkapl, Zkscan8, H4c11, H4c17, ENSMUSG00000105256, ENSMUSG00000106440, H4c9, Zfp322a, ENSMUSG00000113440, H3c8, H4c6, ENSMUSG00000104771, H2ac7, H3c4, ENSMUSG00000105924, H3c3, ENSMUSG00000106595, H2bc3, H2ac5-ps, Trim38, Gm22013, ENSMUSG00000085603, Aldh5a1, ENSMUSG00000086448, Nrsn1,
ENSMUSG00000092093, Cdkal1, Irf4, ENSMUSG00000098266, Gm6093, Gm47916, Nqo2, Tubb2b, Pxdc1, Prpf4b, ENSMUSG00000113170, Fam217a, 1700011B04Rik, Gm48706, Rpp40, Gm48746, Fars2, Lyrm4, Gm47709, ENSMUSG00000100022, ENSMUSG00000114665, Gm47751, ENSMUSG00000114828, ENSMUSG00000114732, Riok1,
ENSMUSG00000114525, Gm35160, Nedd9, Gm26877, Gm48570, Adtrp, Edn1, ENSMUSG00000112983, Jarid2, Gmpr, 5033430I15Rik, Cap2, ENSMUSG00000114752, Fam8a1, Zfp169, ENSMUSG00000053181, ENSMUSG00000095214, Phf2, ENSMUSG00000086889, Wnk2, Fgd3, Iars1, Gm47977, Cks2, Ror2,
Msx2, Tspan17, Unc5a, Fgfr4, Gm47816, Lman2, Rgs14, Slc34a1, Prr7, Dok3, Gm47104, Smim32, Hnrnpk, Rmi1, Gm47918, Spata31d1e, ENSMUSG00000096212, ENSMUSG00000113626, Gm3325, Fbp1, ENSMUSG00000113257, Gm47586, Ercc6l2, Slc35d2, Zfp369,
Uqcrb, Ramacl, Rslcan18, Zfp874b, Zfp58, Zfp729b, Irx2, ENSMUSG00000093587, Irx4, Ndufs6, Nkd2, Pdcd6, Lrrc14b, Erap1, ENSMUSG00000086743, Ell2, ENSMUSG00000114125, Arsk, Skic3, Gm31219, Slf1, 2210408I21Rik, Nr2f1, Arrdc3, ENSMUSG00000089827,
ENSMUSG00000114554, Polr3g, Mblac2, Mef2c, Edil3, Rps23, Atg10, ENSMUSG00000090907, Jmy, Gm47216, Lhfpl2, Gm32351, Aggf1, Polk, Cert1, Gm48133, Gm5086, Arhgef28, Btf3, Gm9828, Gm4815, Tmem171, Fcho2, Ptcd2, Mrps27,
Ocln, Cdk7, Cenph, Ccnb1, Gm36994, Gm41043, Cd180, ENSMUSG00000064455, Gm16416, Gm47851, Nln, Sgtb, Trappc13, Trim23, Shld3, Ppwd1, Cenpk, Shisal2b, Rnf180, Lrrc70, Smim15, Ercc8, Ndufaf2, Gapt, ENSMUSG00000109853,
Gm48533, Map3k1, Mir449a, Mir449b, Cspg4b, 4921509O07Rik, Hspb3, Gm47776, Itga1, Gm49395, Tcstv4, ENSMUSG00000072723, Gm26661, Acox2, Fhit, Ptprg, Lrrc3b, B230110C06Rik, ENSMUSG00000114586, Gm21738, Nid2, Cfap70, Ppp3cb, 1810062O18Rik, Synpo2l,
Sec24c, Dusp13b, Vdac2, Kcnma1, ENSMUSG00000098609, Gm18215, Il17rd, Arhgef3, Wnt5a, Gm18760, Uqcc5, ENSMUSG00000115120, Dph3, Oxnad1, Wdfy4, Gm49029, Grid1, Tspan14, ENSMUSG00000089901, Gm49087, Gm17173, Gm49180, Cgrrf1, ENSMUSG00000061510, Dlgap5,
Gm49004, ENSMUSG00000115571, Ttc5, Tep1, Gm26782, Pnp2, Rnase6, ENSMUSG00000115280, Chd8, Sall2, Or10g1b, Gm43250, Trav1, Or4e2, Or4e5, Trav2, Trav13d-4, Trav9n-1, Trav10n, Trav6n-6, Trav16n, Trav4-4-dv10, Trav16, Trav17, ENSMUSG00000089469,
Trdd2, Traj58, Traj57, Traj39, Traj11, Pabpn1, Efs, Gm8894, Pck2, Irf9, Tgm1, Ripk3, Atp12a, Mphosph8, Btf3-ps18, Zmym2, Gjb2, Phf11b, Mtmr6, Amer2, ENSMUSG00000101797, Sacs, Kcnrg, Gm27010, ENSMUSG00000099039,
Gm37820, Gata4, Mtmr9, Kif13b, Hmbox1, Ints9, Elp3, Ccdc25, Ephx2, ENSMUSG00000114618, Pnma2, Nefl, Nefm, Nkx3-1, Mir6950, Chmp7, Ccar2, Bmp1, Reep4, Gfra2, Mlnr-ps, Fndc3a, Gm49293, ENSMUSG00000115085, Gm17233,
Gm49131, Htr2a, Cog3, Slc25a30, Gm48931, Gm25517, 4930431P22Rik, Dnajc15, ENSMUSG00000093684, Cnmd, Gm9748, Gm49062, Pcdh9, ENSMUSG00000100172, ENSMUSG00000115821, Tbc1d4, Commd6, Gm34589, Scel, Pou4f1, Spry2, Slitrk5, ENSMUSG00000088802, Mir17hg, Gpc5,
Tgds, Abcc4, Cldn10, Dzip1, Uggt2, Gm16835, Hs6st3, Mbnl2, Farp1, Gm49031, Gm9395, Gm5089, Zic5, Gm54621, Nalcn, Oxct1, Rpl37, Ttc33, ENSMUSG00000087532, ENSMUSG00000114998, Dab2, Gm38282, Lifr, Gdnf, Nadk2,
Lmbrd2, Skp2, Capsl, Spef2, Prlr, Rai14, 4930556M19Rik, ENSMUSG00000115151, Zfr, ENSMUSG00000089250, Mtmr12, ENSMUSG00000104911, Cdh10, Myo10, Fbxl7, Trio, Ctnnd2, Gm49300, Cct5, Atpsckmt, Cpq, Tspyl5, Matn2, Kcns2, Stk3,
ENSMUSG00000115829, Spag1, Snx31, ENSMUSG00000105494, Ywhaz, Gm49282, Grhl2, Rrm2b, ENSMUSG00000115249, Mir6951, 2310043O21Rik, Rims2, Emc2, Gm10373, Eny2, Nudcd1, Rad21, Gm26684, Taf2, Deptor, Atad2, Klhl38, Gm24041, Tyw2, Ndufb9,
Tatdn1, Gm19510, Gm37947, Pvt1, ENSMUSG00000098998, Tg, St3gal1, Zfat, Kcnk9, Gm24787, Mroh5, Adgrb1, ENSMUSG00000093340, Ly6i, ENSMUSG00000101132, Rhpn1, Zfp707, Mapk15, Nrbp2, Smpd5, ENSMUSG00000116145, Vps28, Foxh1, Slc33a2, C030006K11Rik,
Zfp251, 1110038F14Rik, Gm22107, Txn2, Gm26329, Tst, Kctd17, Cyth4, Elfn2, Card10, Nol12, ENSMUSG00000116287, Csnk1e, Kdelr3, Dmc1, Tomm22, Gm16575, Sun2, Gm16576, Cbx7, Rpl3, Mief1, Gm23220, Grap2, Rbx1,
Ep300, L3mbtl2, Gm17597, Polr3h, Csdc2, Desi1, Gm49489, Mei1, Mir33, Cenpm, Septin3, Pheta2, Ndufa6, Cyp2d22, Nfam1, Cyb5r3, Gm49463, A4galt, Ttll1, Tspo, Pnpla3, Mir6392, Samm50, Parvb, Parvg,
Shisal1, Phf21b, Wnt7b, AU022754, Lncppara, Ppara, Cdpf1, Celsr1, Cerk, ENSMUSG00000086424, Tafa5, Brd1, Zbed4, Mov10l1, Trabd, 1810021B22Rik, Mapk12, Sbf1, Ncaph2, Lmf2, C230037L18Rik, Shank3, Cpne8, Redic1, Cntn1,
Pdzrn4, Yaf2, Adamts20, Ano6, ENSMUSG00000097643, Gm49173, Gm49172, 4833422M21Rik, Arid2, Gm41392, Slc48a1, Ccnt1, ENSMUSG00000091050, Cacnb3, Rnd1, Arf3, ENSMUSG00000097414, Ddn, Prkag1, Gm49442, Tuba1b, ENSMUSG00000116223, Tuba1a, Gm49450, 4930578M01Rik,
Prph, C1ql4, Spats2, Kcnh3, Mcrs1, 1700120C14Rik, Prpf40b, Aqp5, ENSMUSG00000090500, Gm49475, Tmprss12, Bin2, Tmdd1, Itgb7, Aaas, Gm36246, ENSMUSG00000088286, Sp1, Prr13, ENSMUSG00000052414, Atf7, Calcoco1, Hoxc13, Hoxc11, Hoxc8,
Hoxc5, Mir615, Cbx5, Hnrnpa1, Copz1, Gpr84, Zfp385a, Itga5, Zfp597, ENSMUSG00000005983, Ift38, ENSMUSG00000103481, Nlrc3, Tfap4, Coro7, Gm15835, ENSMUSG00000087168, Abat, Pmm2, Tmem186, Gm25805, Grin2a, Atf7ip2, Emp2, Ciita,
ENSMUSG00000087384, Gm26822, Gm6305, Shisa9, Ercc4, ENSMUSG00000083536, Mir484, Gm15868, Spidr, Fgd4, Mapk1, Rimbp3, Lztr1, P2rx6, Lrrc74b, Scarf2, Fam246a, AA914427, Rtn4r, Arvcf, Gm15799, Klhl24, Vwa5b2, Gm49748, Alg3,
Eef1akmt4, Eef1ece2, Camk2n2, Ephb3, ENSMUSG00000117327, Gm15651, Fetub, Mir28a, A230028O05Rik, Fgf12, Plaat1, Opa1, Gm26569, 4632428C04Rik, Hes1, Gm15729, ENSMUSG00000103847, Dynlt2b, Pcyt1a, Tfrc, Tnk2os, Osbpl11, Snx4, Slc12a8, Umps,
Gm15829, Mylk, 1700119H24Rik, Adcy5, Sec22a, Gm25079, Gm23518, Sema5b, ENSMUSG00000086324, Kpna1, Gm49662, Hgd, Cox17, ENSMUSG00000095464, Cd80, Poglut1, 4932412D23Rik, Gm49734, Naa50, Sidt1, Spice1, Rmp64, Cd200r1, Ccdc80, Btla,
Dppa2, Morc1, Gm8670, ENSMUSG00000022639, Rpl24, Gm28037, Tbc1d23, Dcbld2, ENSMUSG00000086827, Ftdc1, Cpox, 4930453N24Rik, Htr1f, Chmp2b, Vgll3, Gm30726, Ncam2, Mir155hg, Jam2, ENSMUSG00000116536, Gm49708, Gm49709, Hunk, Olig1, A930006K02Rik,
Gm49626, Gm49625, Gm7856, Son, Gart, Cbr1, Dop1b, Kcnj6, ENSMUSG00000098733, Itgb2l, ENSMUSG00000117039, Ripk4, Prdm15, C2cd2, B230307C23Rik, ENSMUSG00000097874, A630089N07Rik, ENSMUSG00000023795, Tfb1m, 1700102H20Rik, 3300005D01Rik, Gm26595, Tulp4, Tmem181a, Dynlt1a,
Dynlt1b, Tagap, T2, T, Agpat4, Gm6618, Slc22a1, Dact2, Gm34510, Smoc2, ENSMUSG00000116655, Dll1, Tbp, Gm5165, Zfp677, Zfp54, Gm50433, Zfp52, 9330136K24Rik, Zfp983, ENSMUSG00000117070, Zfp995, Zfp947, Zfp994, Gm7072,
Paqr4, ENSMUSG00000117488, Kctd5, Pdpk1, Gm50070, Atp6v0c, ENSMUSG00000085185, Ntn3, Abca3, Abca17, E4f1, Mlst8, Npw, Rps2, Snora64, Snora78, ENSMUSG00000090101, Hagh, Fahd1, Igfals, Baiap3, Mcrip2, Pgap6, Mrpl28, Rgs11,
Gm16580, Gm50275, Gm8225, Bnip1, Nkx2-5, Gm17382, Gm50254, Ggnbp1, Bak1, Gm50295, Uqcc2, Lemd2, Hmga1, Gm49774, Def6, Gm49874, Tead3, ENSMUSG00000095947, Lhfpl5, Pxt1, ENSMUSG00000117007, Trp53cor1, Gm36199, Gm26885, Glo1,
ENSMUSG00000089622, Ubash3a, Gm50107, Sik1, ENSMUSG00000097305, A530088E08Rik, Pglyrp2, Cyp4f41-ps, Zfp472, Zfp763, Pram1, Rab11b, ENSMUSG00000090952, Zbtb22, Rgl2, Pfdn6, Wdr46, Gm50335, H2-Ob, Btnl2, Btnl1, Notch4, Pbx2, Zbtb12, Hspa1l,
Hspa1a, Sapcd1, Ly6g5b, Aif1, H2-Q1, H2-Q3, H2-Q6, Cchcr1, Tcf19, Vars2, Gtf2h4, Ddr1, Nrm, Mir1894, H2-T23, H2-T22, Gm6034, ENSMUSG00000092366, H2-T5, Gm20478, ENSMUSG00000092374, ENSMUSG00000092457, Rnf39, Polr1has, Polr1h,
Zfp57, Gabbr1, Crisp3, Crisp1, Cenpq, Mmut, Tdrd6, Slc25a27, Cyp39a1, Rcan2, ENSMUSG00000089849, ENSMUSG00000073394, Nfkbie, Mad2l1bp, Gtpbp2, Zfp318, Ttbk1, Ptk7, Mea1, Klhdc3, Ppp2r5d, Gnmt, Mrps10, ENSMUSG00000096361, Tomm6os,
Tfeb, Mdfi, Treml2, Treml6, Kif6, Gm9191, Gm36931, Gm5094, St6gal2, Pot1b, Fem1a, Ticam1, Clpp, Khsrp, Crb3, Tubb4a, Tnfsf9, Gm11110, Adgre1, Gm49871, ENSMUSG00000094158, Ddx11, Gm49937, Ptprm, Lama1,
Arhgap28, Tmem200c, Gm38593, Epb41l3, ENSMUSG00000073374, Emilin2, Snord92, Gm22858, Snord53, Alk, E330032C10Rik, Memo1, Spast, Yipf4, Gm50020, Rasgrp3, Rmdn2, Cyp1b1, ENSMUSG00000117415, Gm23125, Gemin6, Tmem178, Cox7a2l, Haao, Gm49967,
Plekhh2, Six3, Gm28528, Six2, Srbd1, Pigf, Cript, Mcfd2, ENSMUSG00000117414, Kcnk12, Fbxo11, Gm4832, Gm22542, Nrxn1, ENSMUSG00000071033, ENSMUSG00000105477, Gm1976, Gm20939, Bambi, ENSMUSG00000073647, Arhgap12, Ccny, Gm7527, Greb1l, Abhd3,
4930563E18Rik, Mir1901, Gm49970, Impact, Zfp521, B4galt6, Asxl3, Nol4, Galnt1, Fhod3, ENSMUSG00000054745, Sap130, ENSMUSG00000091561, ENSMUSG00000089529, Gypc, Mir6361, Stard4, Gm24432, Apc, Gm10548, Gfra3, Reep2, Slc23a1, Mzb1, Smim33,
ENSMUSG00000100320, ENSMUSG00000118358, Psd2, Nrg2, Gm50199, Slc35a4, Apbb3, Ndufa2, Ik, Wdr55, Dnd1, Hars1, Hars2, Zmat2, ENSMUSG00000065145, Pcdhgb6, Gm26672, Mir6979, Fchsd1, Arap3, ENSMUSG00000089983, Gm23205, ENSMUSG00000099488, Gm5820, Arhgap26,
Gm15334, Dpysl3, Dcp2, A930012L18Rik, Kcnn2, ENSMUSG00000118074, ENSMUSG00000046487, Gm49973, Arl14epl, Sema6a, Dtwd2, Gm16283, Cd63-ps, Prr16, Snx24, Zfp608, Gm4221, Gm24514, ENSMUSG00000118153, Lmnb1, Gm19519, Slc12a2, Adamts19, Ndst1, Tcof1,
Arsi, Camk2a, Slc6a7, Cdx1, Arhgef37, Bvht, Grpel2, 1500015A07Rik, Afap1l1, Adrb2, Gm9949, Apcdd1, Gm50128, ENSMUSG00000118375, Gm50368, Zfp532, ENSMUSG00000117992, Gm50462, Grp, Ccbe1, Gm15958, Cidea, B430212C06Rik, ENSMUSG00000117891, Gm50219,
Mapk4, Gm9925, Myo5b, ENSMUSG00000076229, ENSMUSG00000117754, 9030625G05Rik, Gm26202, Gm20544, Pias2, F830208F22Rik, Pard6g, Gm27239, Zfp236, Gm10524, 4930445N18Rik, ENSMUSG00000089744, Cbln2, Mrpl21, Ighmbp2, Gal, Gm48683, ENSMUSG00000117739, Coro1b, Tbc1d10c, Gm50230,
Pold4, Mir6985, Rhod, A930001C03Rik, Syt12, Rbm4, Zdhhc24, Dpp3, Peli3, Slc29a2, Brms1, Rin1, Yif1a, Cnih2, Klc2, ENSMUSG00000117710, Fosl1, Fibp, Gm31166, Sipa1, Kcnk7, Znrd2, Gm50387, Ltbp3, Malat1,
Frmd8, Capn1, Mir6988, ENSMUSG00000052188, Slc22a12, Catsperz, Kcnk4, Fkbp2, Fermt3, Stip1, Zfta, Mir6991, Stx5a, Tex54, Gm50139, Gng3, Uqcc3, Snora57, 1810009A15Rik, Mir5136, Gm49416, Tut1, Eef1g, Gm50345, Syt7,
Tmem216, Tmem138, Cyb561a3, 4930524O05Rik, A430093F15Rik, Slc15a3, ENSMUSG00000118027, Ms4a6c, Stx3, Pcsk5, ENSMUSG00000118047, Gm52981, Smc5, Ptar1, Pip5k1b, ENSMUSG00000117979, Foxd4, Dock8, Gm24252, Dmrt3, D930032P07Rik, Slc1a1, Gm50373, ENSMUSG00000058816, Cstf2t
